# Gstt3

Organism: Mus musculus
Source: miEAA, miRTarBase mature

microRNAs (15):
mmu-miR-1187 mmu-miR-1198-5p mmu-miR-124-3p mmu-miR-297b-3p mmu-miR-466a-3p mmu-miR-466a-5p mmu-miR-466d-3p mmu-miR-466e-3p mmu-miR-466e-5p mmu-miR-466n-3p mmu-miR-466p-5p mmu-miR-467g mmu-miR-511-3p mmu-miR-669f-3p mmu-miR-669m-3p
